GO Molecular Function Annotations 2025
Organism: Homo sapiens
Source: Harmonizome
curated annotations of genes with molecular functions

B4GALNT1 ((N-acetylneuraminyl)-galactosylglucosylceramide N-acetylgalactosaminyltransferase activity; Catalysis of the reaction: UDP-N-acetyl-D-galactosamine + (N-acetylneuraminyl)-D-galactosyl-D-glucosylceramide = UDP + N-acetyl-D-galactosaminyl-(N-acetylneuraminyl)-D-galactosyl-D-glucosylceramide. (Gene Ontology, GO_0003947))
PNPLA2, PNPLA3, PNPLA4 (mono-olein transacylation activity; Catalysis of the reaction: mono-olein + mono-olein = diolein + glycerol. Mono-olein, also known as mono-oleoylglycerol, is the monoglyceride formed from oleic acid, 9-octodecenoic acid; diolein is also known as dioleoylglycerol. (Gene Ontology, GO_0051264))
MOGS (Glc3Man9GlcNAc2 oligosaccharide glucosidase activity)
CHPF, CHPF2, CHSY1, CHSY3, CSGALNACT1, CSGALNACT2 (glucuronosyl-N-acetylgalactosaminyl-proteoglycan 4-beta-N-acetylgalactosaminyltransferase activity; Catalysis of the reaction: D-glucuronyl-N-acetyl-1,3-beta-D-galactosaminylproteoglycan + UDP-N-acetylgalactosamine = N-acetyl-D-galactosaminyl-1,4-beta-D-glucuronyl-N-acetyl-1,3-beta-D-galactosaminylproteoglycan + UDP. (Gene Ontology, GO_0047238))
PTRH2 (parathyroid hormone receptor binding; Interacting selectively and non-covalently with a parathyroid hormone receptor. (Gene Ontology, GO_0031856))
GLDC (pyridoxal binding)
ZDHHC9 (Ras palmitoyltransferase activity; Catalysis of the reaction: palmitoyl-CoA + protein-cysteine = S-palmitoyl protein + CoA, specific for Ras proteins. (Gene Ontology, GO_0043849))
DPYD (pyrimidine nucleobase binding; Interacting selectively and non-covalently with a pyrimidine nucleobase, an organic nitrogenous base with a pyrimidine skeleton. (Gene Ontology, GO_0002061))
ESD, HAGH, HAGHL, OLAH, PPT2 (thiolester hydrolase activity; Catalysis of the reaction: RCO-SR' + H2O = RCOOH + HSR'. This reaction is the hydrolysis of a thiolester bond, an ester formed from a carboxylic acid and a thiol (i.e., RCO-SR'), such as that found in acetyl-coenzyme A. (Gene Ontology, GO_0016790))
ADM (adrenomedullin receptor binding; Interacting selectively and non-covalently with an adrenomedullin receptor. (Gene Ontology, GO_0031700))
GCAT (glycine C-acetyltransferase activity; Catalysis of the reaction: acetyl-CoA + glycine = L-2-amino-3-oxobutanoate + CoA + H(+). (Gene Ontology, GO_0008890))
PANK1, PANK2, PANK3, PANK4 (pantothenate kinase activity; Catalysis of the reaction: ATP + pantothenate = ADP + D-4'-phosphopantothenate. (Gene Ontology, GO_0004594))
DKC1, GAR1, NHP2, NOP10 (box H/ACA snoRNA binding)
CSF2RA, GHR (growth hormone receptor activity)
DNA2, EXO1, FAN1, FEN1, GEN1, SLX1A (5'-flap endonuclease activity; Catalysis of the cleavage of a 5' flap structure in DNA, but not other DNA structures; processes the 5' ends of Okazaki fragments in lagging strand DNA synthesis. (Gene Ontology, GO_0017108))
FUT3, FUT5 (3-galactosyl-N-acetylglucosaminide 4-alpha-L-fucosyltransferase activity; Catalysis of the reaction: GDP-L-fucose + beta-D-galactosyl-(1,3)-N-acetyl-D-glucosaminyl-R = GDP + beta-D-galactosyl-(1,3)-[alpha-L-fucosyl-(1,4)]-N-acetyl-D-glucosaminyl-R. (Gene Ontology, GO_0017060))
GGT1, GGT5, GGT7 (glutathione hydrolase activity; Catalysis of the reaction: glutathione + H2O = L-cysteinylglycine + L-glutamate. (Gene Ontology, GO_0036374))
GPR3, GPR6, S1PR1, S1PR2, SPHK1, SPHK2 (sphingosine-1-phosphate receptor activity; Combining with the sphingolipid sphingosine-1-phosphate (S1P), and transmitting the signal across the membrane by activating an associated G-protein. (Gene Ontology, GO_0038036))
PIPOX (L-pipecolate oxidase activity; Catalysis of the reaction: L-pipecolate + O(2) = 2,3,4,5-tetrahydropyridine-2-carboxylate + H(2)O(2) + H(+). Delta1-piperideine-6-carboxylate is also known as 2,3,4,5-tetrahydropyridine-2-carboxylate. (Gene Ontology, GO_0050031))
TYW5 (tRNA(Phe) (7-(3-amino-3-carboxypropyl)wyosine37-C2)-hydroxylase activity)
GDPGP1 (GDP-D-glucose phosphorylase activity; Catalysis of the reaction: GDP-D-glucose + phosphate = D-glucose-1-P + GDP. (Gene Ontology, GO_0080048))
ASS1 (argininosuccinate synthase activity; Catalysis of the reaction: ATP + L-citrulline + L-aspartate = AMP + diphosphate + (N(omega)-L-arginino)succinate. (Gene Ontology, GO_0004055))
NNMT (nicotinamide N-methyltransferase activity; Catalysis of the reaction: S-adenosyl-L-methionine(1+) + nicotinamide = 1-methylnicotinamide + S-adenosyl-L-homocysteine. (Gene Ontology, GO_0008112))
ACYP1, ACYP2 (acylphosphatase activity; Catalysis of the reaction: an acyl phosphate + H2O = a carboxylate + phosphate. (Gene Ontology, GO_0003998))
DCPH1 (carboxyl-O-methyltransferase activity; Catalysis of the transfer of a methyl group to the carboxyl group of an acceptor molecule to form a methyl ester. (Gene Ontology, GO_0010340))
MANEA (glycoprotein endo-alpha-1,2-mannosidase activity; Catalysis of the hydrolysis of the terminal alpha-glucosyl-(1,3)-mannosyl unit from Glc-Man(9)-(GlcNAc)(2) oligosaccharide component of the glycoprotein produced in the Golgi membrane. (Gene Ontology, GO_0004569))
SLC6A14, SLC6A15 (branched-chain amino acid:sodium symporter activity)
IL9R (interleukin-9 binding; Interacting selectively and non-covalently with interleukin-9. (Gene Ontology, GO_0019983))
SLC5A5 (sodium:iodide symporter activity; Catalysis of the transfer of a solute or solutes from one side of a membrane to the other according to the reaction: iodide(out) + Na+(out) = iodide(in) + Na+(in). (Gene Ontology, GO_0008507))
ABCA1, ABCA2, ABCB1, ABCB4 (sphingolipid floppase activity)
